Transcription factor: ZNF740 (zinc finger protein 740)
Species: Homo sapiens
Database: ChEA3, ARCHS4 co-expression library
Content: the 300 genes whose expression follows the factor's most closely across public RNA-seq samples

Co-expressed genes (300):
NDUFB7, WDR53, RPL37AP1, APOLD1, EEF1A1P41, RBM33, RPL6P27, RDH5, ITGB7, ANKRD39, RPL30P13, MKNK2, U2AF2, PBX2, KLF13, RPL30P7, ATXN7L3, CX3CR1, GRK2, UBTF, SF1, HNRNPL, NUP210, SP1, MOGS,
ISY1-RAB43, NOP9, UPF1, PBXIP1, WDR82, MLLT6, SUN2, SMCR8, RPL23AP42, LENG8, KDM5C, APH1A, ARHGEF2, IGLL5, CSK, PPP6R1, CPSF7, GRK6, MTA2, FUS, KMT2D, EEF2, JADE2, BLTP2, PRPF19,
SRRM2, PPP1R9B, PRRC2A, ZNF646, ACIN1, KHNYN, HNRNPUL1, RAPGEF1, FBRS, SH3BP5L, RAB35, ANAPC2, INPPL1, DAZAP1, TAP2, KDM2A, ZBTB7B, DEK, MCM3AP, CSNK1G2, PCNX3, MRPL1, GCN1, SNRNP70, CLPTM1L,
TRIM25, TPT1P4, SBF1, FMNL1, MAZ, TMEM259, ARHGEF1, SMG5, GANAB, DUS1L, DNM2, SNRNP200, ARHGAP30, TATDN2, TLE5, DDX17, TPT1P12, EIF4B, SEPTIN9, CARMIL2, USP19, ERGIC1, SUPT6H, IKZF3, CLEC4G,
EHBP1L1, AKNA, TAF15, SF3A1, TRRAP, HIRA, KMT2B, STAT6, BAG6, VPS51, RNF44, CSNK1D, ARHGAP45, CMTR1, CDKN1B, TAOK2, PLCG1, GIGYF1, DCAF15, PRKCSH, PSD4, ARHGEF18, RPS12P5, TAGAP, PRR12,
FAM53B, NEURL4, GLYR1, NBEAL2, INO80E, REPIN1, PCBP2, CIC, HDGF, HNRNPUL2, OR9Q1, FZR1, SZRD1, ATP8B2, WDTC1, CORO1A, TMC6, NOP53, XPO6, FGD3, TYK2, PTK2B, SMARCD2, SBNO2, PKN1,
PRPF8, ZNF512B, MARK2, SH3BP1, CYTH1, CCAR2, PRRC2B, ETS1, STK11, SNTB2, RABL6, EML3, TSSK5P, SEC16A, PIEZO1, ZMIZ2, FAM168A, CHD3, ABCA7, NELFB, ADAR, RPS6KA1, ARAP1, ARHGDIA, MCL1,
PYGO2, INCENP, ERF, SYMPK, LMNB1, ZNF598, RNF40, CHPF2, LRCH4, ILF3, RAVER1, TCF3, CAPN15, NUFIP2, POM121, ANXA6, CCDC69, ZDHHC5, NACC1, RAB43, HDAC7, PABPC4, ZNF276, SRCAP, PKD1P1,
TPT1, AKT1, OGFR, BAZ2A, GGA3, SENP3, DENND4B, SREBF2, NMTRS-TGA3-1, IGHD1-1, IGHD1-14, IGHD1-20, IGHD1-26, IGHD1-7, IGHD1OR15-1A, IGHD1OR15-1B, IGHD2-21, IGHD4-11, IGHD4-17, IGHD4-23, IGHD4-4, IGHD4OR15-4A, IGHD4OR15-4B, IGHD5-12, IGHD5-18,
IGHD5-24, IGHD5-5, IGHD5OR15-5A, IGHD5OR15-5B, IGHD6-13, IGHD6-19, IGHD6-25, IGHD6-6, IGHD7-27, IGHVIII-22-2, TRBD1, TRDD1, TRDD2, TRDD3, ELOCP4, TRIM60P10Y, ABHD17A, CHMP4B, ANKRD52, LDB1, TCF20, TSPY21P, KRTAP5-14P, ELF4, ZNF865,
CHD4, ELOCP13, PPP1R18, SART1, IGLV2-14, YWHAEP2, IGHD3OR15-3A, IGHD3OR15-3B, PACS1, TSPY16P, NADK, FAM120A, ATXN2L, ANP32A, LSM14B, FAM78A, MTND3P3, TRIM28, CLUH, TYROBP, SETD1A, EEF1A1, ELOCP9, HCFC1, IGF2R,
SPON2, BCL9L, XAB2, CREBZF, RPL7A, CCDC88C, HNRNPUL2-BSCL2, IGHD2OR15-2A, IGHD2OR15-2B, STAT5B, EIF4G1, RCC2, RECQL4, CCDC71, CDY8P, CLASRP, INTS1, TMEM63A, INPP4A, KPNB1, FAM168B, NDOR1, HLA-A, SEMA4A, RAD23B
